larval tracheocyte
Drosophila melanogaster, FlyBase phenotype annotations (phenotypic class, or the anatomical structure affected)

Any tracheocyte of the larva.

Identifier: FBbt:00005039
Synonyms: embryonic/larval tracheocyte
Parent terms: is a tracheocyte; is a larval epithelial cell; part of larval tracheal system
Child terms with annotated genes: embryonic/larval tracheal stalk cell (6)

Genes whose perturbation gives this phenotype (15):
- shrb (shrub): shrb<4> (embryonic stage) PMID:37872795
- pio (piopio): pio<17C> (embryonic stage) PMID:37872795; pio<5M> (embryonic stage) PMID:37872795
- srp (serpent): srp<neo45> (precursor) PMID:11955438
- tyn (trynity): tyn<1> (late embryonic stage) PMID:30576352
- trh (trachealess): trh<1> PMID:10970878
- Src42A (Src oncogene at 42A): Src42A<26-1> (embryonic stage 16) PMID:30967427
- emp (epithelial membrane protein): emp<e3d1> (embryonic stage) PMID:37706489
- dpy (dumpy): dpy<olvR> (embryonic stage) PMID:37872795
- pck (pickel): pck<G0012> (embryonic stage) PMID:37872795
- InR (Insulin-like receptor): InR<574> (somatic clone, third instar larval stage) PMID:30735663
- Blimp-1 (Blimp-1): Blimp-1<KG09531> (embryonic stage 17) PMID:26836303
- crb (crumbs): crb<11A22> (embryonic stage) PMID:37872795
- kkv (krotzkopf verkehrt): kkv<1> (embryonic stage 17) PMID:26836303
- Np (Notopleural): Np<P6> (embryonic stage) PMID:37872795
- apn (apnoia): apn<1> (second instar larval stage) PMID:30645584

Further genes annotated to more specific terms (5):
- E2f1 (E2F transcription factor 1)
- Zif (Zinc-finger protein)
- bor (belphegor)
- Vha26 (Vacuolar H[+]-ATPase 26kD subunit)
- Vha13 (Vacuolar H[+] ATPase 13kD subunit)
